GO term: histone H4K12 acetyltransferase activity
Species: Sus scrofa
Database: Gene Ontology annotations
Description: Catalysis of the reaction: acetyl-CoA + histone H4 L-lysine (position 12) = CoA + histone H4 N6-acetyl-L-lysine (position 12).
Identifier: GO:0043997
Synonyms: histone acetylase activity (H4-K12 specific); histone acetyltransferase activity (H4-K12 specific); histone H4-K12 acetyltransferase activity; histone lysine N-acetyltransferase activity (H4-K12 specific)
Parent terms: is a histone H4 acetyltransferase activity
Aspect: molecular function
Evidence codes: IEA electronic annotation

Genes annotated directly (2):
- HAT1 (histone acetyltransferase 1): enables, IEA
- ING3 (inhibitor of growth family member 3): enables, IEA

Genes annotated directly: contributes to, IEA (5):
ACRBP, BRD1, JADE1, MEAF6, BRPF3
